oxidised low-density lipoprotein particle receptor activity (GO:0150025)
Homo sapiens, miEAA, GO Annotations indirect mature

microRNAs (18):
hsa-miR-8064, hsa-miR-6807-5p, hsa-miR-7151-3p, hsa-miR-4529-5p, hsa-miR-3190-5p, hsa-miR-26b-5p, hsa-miR-335-5p, hsa-miR-155-5p, hsa-miR-3116, hsa-miR-6516-3p, hsa-miR-8485, hsa-miR-4438, hsa-miR-3187-3p, hsa-miR-6872-3p, hsa-miR-448, hsa-miR-455-5p, hsa-miR-661, hsa-miR-4495
